GABPA (GA binding protein transcription factor subunit alpha)
Homo sapiens, ChEA3 tissue library, skin

Content: genes co-expressed with the factor in samples of this tissue

Co-expressed genes (300):
APPL1, OSBPL8, MIER3, CTDSPL2, GALNT1, ZBTB33, FEM1B, ARL5A, PAQR3, RAP2A, ADSS2, PANK3, CMPK1, AP1AR, STT3B, FBXL3, RMND5A, PRKAR1A, TM9SF3, FAM199X, PRKAA1, SMARCAD1, CMTM6, IPMK, ZNF24,
EGLN1, PPP4R3A, HNRNPK, PJA2, NAB1, SLC19A2, RAD23B, PPM1B, CFAP97, ZBTB6, TMEM65, AFTPH, GTF2A1, FAM135A, SP3, MAGT1, ZNRF2, PLEKHF2, PPP1R2, ABCD3, SPOPL, LMBRD2, VBP1, LYPLA1, PI4K2B,
USP12, ABHD13, EPS15, SMIM13, DDX3X, SLC30A9, CLCN3, SMAD5, UBE3A, ZDHHC20, TAF4B, ZNF711, RLIG1, BMI1, OPA1, RNF11, MBTD1, HOOK1, PRRC1, OSBPL11, H3-3A, ZNF770, OXR1, NAP1L2, SCAMP1,
CANX, C2orf69, PCMTD1, CLINT1, TFAM, MAP3K1, DPY19L4, TMEM64, HIPK1, NEBL, SRPK1, RETREG1, ZC3H11A, TMED2, CUL5, YTHDC1, PM20D2, CSDE1, ARAP2, CPEB2, HS2ST1, KLHL15, RAB14, XK, MAP4K5,
MATR3, CD2AP, P2RY1, PKIA, CUL3, SGPP1, TMEM123, KIF21A, SLC44A1, ZRANB2, KRR1, NUCKS1, VPS36, CLPX, MAP3K2, TSPAN13, ANKRD46, IL33, RWDD4, ACBD3, IKZF5, PURB, PPM1A, POLR2M, ST13,
LRRC1, BRWD3, NDFIP2, CNOT6, CARNMT1, NDUFA5, ARFGEF1, RBM27, SAMTOR, HIPK3, PREPL, DCAF17, TMEM106B, ANGPTL5, RNF149, ID4, RPL24, UBE2D1, FBXW7, ARHGAP12, RASA2, ZDHHC17, GATM, RB1, OBI1,
MMD, ATL2, RAB10, BCAP29, PPM1L, FBXO28, EFR3A, PDCD4, PGAP1, BTBD1, BCL11B, NUDT4, RPL22, TMEM168, YTHDF2, AADACL2, YTHDC2, ITM2A, P2RY14, EIF3E, GCA, LARP4, PARG, RAB11A, LRRC8B,
NHLRC2, RBMXL1, CDK17, STYX, RIOX2, GOLPH3, PCGF5, TOMM70, CCDC117, CCSAP, GCH1, SIAH1, MBOAT2, FAM76B, PHF10, CLDN8, FCHO2, CLCN4, EMB, AXIN2, ANKRD13C, EIF1AX, ITPRID2, GPBP1L1, GNG12,
RAB6A, CUL4A, PTMA, PANK1, FBXO3, CMTR2, CD164, CAND1, HNRNPR, UBTD2, FZD6, NAA30, PLEKHA1, MPP7, GAN, HOMER1, REST, AK4, OTUD1, NPTN, CLASP2, PUM2, HEATR5B, TMEM100, MAP4K3,
MKRN1, SDE2, ABCB10, CPE, NPY1R, PPP4R2, RNF138, FBXO45, MTPN, LSM14A, MDFIC, TMX1, N4BP2L1, SHOC2, ATP7A, ZFAND6, GRIP1, GRSF1, MREG, RELCH, RTN1, RPS20, KCTD3, NIPAL1, SMARCA5,
LANCL1, MOB1B, SNX16, GPR27, BTC, ATP6V1A, TRPC1, ENDOU, CLEC2A, EXOC5, ZNF644, WDR36, CLDND1, MTMR6, MED13, KIF5B, CDC37L1, HAL, SLC2A13, SRSF1, BBS10, FOXN2, CD1A, CHPT1, HNRNPA3,
ARL6IP6, PHYHIPL, PIK3CA, REEP1, SUZ12, SELENOP, PROS1, SUDS3, ZBTB14, CD1E, C5orf15, HEY2, CCDC152, PYURF, CDC42SE2, PCDHB4, RORA, TXNDC16, C21orf91, TPRG1, UBR3, ACTR3, YIPF6, DSG1, RAB28
